GO term: respiratory chain complex IV
Species: Mus musculus
Database: Gene Ontology annotations
Description: A part of the respiratory chain, containing the 13 polypeptide subunits of cytochrome c oxidase, including cytochrome a and cytochrome a3. Catalyzes the oxidation of reduced cytochrome c by dioxygen (O2).
Identifier: GO:0045277
Synonyms: cytochrome c oxidase complex
Parent terms: is a cytochrome complex; is a respiratory chain complex; is a transmembrane transporter complex; is a oxidoreductase complex
Aspect: cellular component
Evidence codes: IBA biological aspect of ancestor; IDA direct assay; IEA electronic annotation; IMP mutant phenotype; ISA sequence alignment; ISO sequence orthology; ISS sequence or structural similarity

Genes annotated directly (22):
- Cox4i1 (cytochrome c oxidase subunit 4I1): part of, IDA PMID:34616041; IDA PMID:38575788; IEA; IBA; 1 more
- Cox4i2 (cytochrome c oxidase subunit 4I2): part of, IEA; IBA; ISA PMID:11311561
- Cox5a (cytochrome c oxidase subunit 5A): part of, IDA PMID:31536960; IDA PMID:34616041; IDA PMID:38575788; IEA; 2 more
- Cox5b (cytochrome c oxidase subunit 5B): part of, IDA PMID:34616041; IDA PMID:38575788; IEA; IBA; 1 more
- Cox6a1 (cytochrome c oxidase subunit 6A1): part of, IBA; IEA; ISO
- Cox6a2 (cytochrome c oxidase subunit 6A2): part of, IDA PMID:34616041; IDA PMID:38575788; IBA
- Cox6b1 (cytochrome c oxidase, subunit 6B1): part of, IDA PMID:34616041; IDA PMID:38575788; IEA; IBA; 1 more
- Cox6b2 (cytochrome c oxidase subunit 6B2): part of, IEA
- Cox6c (cytochrome c oxidase subunit 6C): part of, IDA PMID:34616041; IDA PMID:38575788; IEA; ISO
- Cox7a1 (cytochrome c oxidase subunit 7A1): part of, IMP PMID:22119795; IMP PMID:22869013; IEA
- Cox7a2 (cytochrome c oxidase subunit 7A2): part of, IDA PMID:38575788; IEA; ISO
- Cox7a2l (cytochrome c oxidase subunit 7A2 like): part of, IEA
- Cox7b (cytochrome c oxidase subunit 7B): part of, IDA PMID:34616041; IDA PMID:38575788; IBA; IEA; 1 more
- Cox7b2 (cytochrome c oxidase subunit 7B2): part of, IEA; IBA
- Cox7c (cytochrome c oxidase subunit 7C): part of, IDA PMID:31536960; IDA PMID:34616041; IDA PMID:38575788; IEA; 2 more
- Cox8a (cytochrome c oxidase subunit 8A): part of, IEA; IBA; ISO
- Cox8b (cytochrome c oxidase subunit 8B): part of, IDA PMID:34616041; IDA PMID:38575788; IEA; IBA
- Cox8c (cytochrome c oxidase subunit 8C): part of, IEA; IBA
- Coxfa4 (cytochrome c oxidase associated subunit FA4): part of, IDA PMID:22902835; IBA; ISO
- mt-Co1 (cytochrome c oxidase I, mitochondrial): part of, IDA PMID:24154540; IDA PMID:34616041; IDA PMID:38575788; IEA; 3 more
- mt-Co2 (cytochrome c oxidase II, mitochondrial): part of, IDA PMID:34616041; IDA PMID:38575788; ISS; IBA; 2 more
- mt-Co3 (cytochrome c oxidase III, mitochondrial): part of, IDA PMID:34616041; IDA PMID:38575788; ISS; IEA; 1 more
